cell wall invagination into cytoplasm
Schizosaccharomyces pombe, PomBase single-locus phenotype annotations

A physical cellular phenotype observed in the vegetative growth phase of the life cycle in which one or more extensions of the cell wall protrude into the cytoplasm. The cell wall extensions do not form a normal septum.

Identifier: FYPO:0003697
Synonyms: cell wall invagination into cytoplasm during vegetative growth
Parent terms: is a abnormal cell wall morphology during vegetative growth

Genes whose perturbation gives this phenotype (1):
- gar2 (nucleolin): gar2::ura4+ (disruption, Not assayed or wild type, microscopy) PMID:9211982
